microRNA set: regulation of potassium ion import (GO:1903286)
Species: Homo sapiens
Database: miEAA, GO Annotations indirect mature

microRNAs (3):
hsa-miR-218-5p, hsa-miR-21-5p, hsa-miR-9-3p
